Single cell expression cluster 96: Enteroendocrine cells - Neuropeptide signaling
Homo sapiens, Human Protein Atlas

Genes (74):
- SPRED3 (sprouty related EVH1 domain containing 3)
- FEV (FEV transcription factor, ETS family member)
- PAM (peptidylglycine alpha-amidating monooxygenase)
- SYT13 (synaptotagmin 13)
- SLC18A1 (solute carrier family 18 member A1)
- RPRML (reprimo like)
- SCT (secretin)
- RFX6 (regulatory factor X6)
- TPH1 (tryptophan hydroxylase 1)
- C6orf141 (chromosome 6 open reading frame 141)
- VWA5B2 (von Willebrand factor A domain containing 5B2)
- SMIM32 (small integral membrane protein 32)
- NOBOX (NOBOX oogenesis homeobox)
- KRT40 (keratin 40)
- SDK2 (sidekick cell adhesion molecule 2)
- NFATC2IP (nuclear factor of activated T cells 2 interacting protein)
- KLC2 (kinesin light chain 2)
- IHH (Indian hedgehog signaling molecule)
- H4C11 (H4 clustered histone 11)
- GFRA3 (GDNF family receptor alpha 3)
- DUXA (double homeobox A)
- SLC38A11 (solute carrier family 38 member 11)
- GPR142 (G protein-coupled receptor 142)
- NPW (neuropeptide W)
- MS4A8 (membrane spanning 4-domains A8)
- NEUROD1 (neuronal differentiation 1)
- PELI3 (pellino E3 ubiquitin protein ligase family member 3)
- C14orf93 (chromosome 14 open reading frame 93)
- PRRT1B (proline rich transmembrane protein 1B)
- CDHR3 (cadherin related family member 3)
- INSM1 (INSM transcriptional repressor 1)
- CDKN2A (cyclin dependent kinase inhibitor 2A)
- TOX (thymocyte selection associated high mobility group box)
- PYY (peptide YY)
- TRIM68 (tripartite motif containing 68)
- CISD1 (CDGSH iron sulfur domain 1)
- GUCY2C (guanylate cyclase 2C)
- ENSG00000273154
- GIPR (gastric inhibitory polypeptide receptor)
- PAX4 (paired box 4)
- CACNB2 (calcium voltage-gated channel auxiliary subunit beta 2)
- EGR4 (early growth response 4)
- GAST (gastrin)
- SLC29A4 (solute carrier family 29 member 4)
- MLN (motilin)
- REG4 (regenerating family member 4)
- HOXD12 (homeobox D12)
- ADGRG4 (adhesion G protein-coupled receptor G4)
- TMEM198 (transmembrane protein 198)
- CCDC24 (coiled-coil domain containing 24)
- CACNA1A (calcium voltage-gated channel subunit alpha1 A)
- CHGA (chromogranin A)
- UCN3 (urocortin 3)
- GLYATL3 (glycine-N-acyltransferase like 3)
- GALR1 (galanin receptor 1)
- ENSG00000283189
- RXFP4 (relaxin family peptide/INSL5 receptor 4)
- CRYBA2 (crystallin beta A2)
- LCN15 (lipocalin 15)
- LMX1A (LIM homeobox transcription factor 1 alpha)
- CEACAM20 (CEA cell adhesion molecule 20)
- LCORL (ligand dependent nuclear receptor corepressor like)
- GIP (gastric inhibitory polypeptide)
- SSTR5 (somatostatin receptor 5)
- PRMT6 (protein arginine methyltransferase 6)
- INSL5 (insulin like 5)
- NKX2-2 (NK2 homeobox 2)
- SAAL1 (serum amyloid A like 1)
- CYP2W1 (cytochrome P450 family 2 subfamily W member 1)
- ASIC5 (acid sensing ion channel subunit family member 5)
- AMER3 (APC membrane recruitment protein 3)
- A1CF (APOBEC1 complementation factor)
- PCSK1N (proprotein convertase subtilisin/kexin type 1 inhibitor)
- NTS (neurotensin)
